GO term: isochorismate pyruvate lyase activity
Species: Pseudomonas aeruginosa PAO1
Database: Gene Ontology annotations
Description: Catalysis of the reaction: isochorismate = salicylate + pyruvate.
Identifier: GO:0043904
Synonyms: IPL; isochorismate-pyruvate lyase activity
Parent terms: is a carbon-oxygen lyase activity
Aspect: molecular function
Evidence codes: EXP inferred from experiment; IEA electronic annotation

Genes annotated directly (1):
- pchB (isochorismate-pyruvate lyase): enables, EXP PMID:11937513; EXP PMID:16248620; EXP PMID:19432488; EXP PMID:21751784; 1 more
